Organism: Homo sapiens
Source: Enrichr library Rummagene transcription factors
Set type: gene sets mined from supplementary tables of open-access papers
Resource: https://rummagene.com/

Genes (31):
- ABAT (4-aminobutyrate aminotransferase)
- ANXA10 (annexin A10)
- BAG1 (BAG cochaperone 1)
- CCND2 (cyclin D2)
- CD48 (CD48 molecule)
- CDK1 (cyclin dependent kinase 1)
- CHMP1A (charged multivesicular body protein 1A)
- DLC1 (DLC1 Rho GTPase activating protein)
- DRC1 (dynein regulatory complex subunit 1)
- DSCC1 (DNA replication and sister chromatid cohesion 1)
- DUT (deoxyuridine triphosphatase)
- EBP (EBP cholestenol delta-isomerase)
- IMMT (inner membrane mitochondrial protein)
- KCND1 (potassium voltage-gated channel subfamily D member 1)
- MAOB (monoamine oxidase B)
- MVD (mevalonate diphosphate decarboxylase)
- NIN (ninein)
- NMT1 (N-myristoyltransferase 1)
- PECAM1 (platelet and endothelial cell adhesion molecule 1)
- PLCL1 (phospholipase C like 1 (inactive))
- PPM1G (protein phosphatase, Mg2+/Mn2+ dependent 1G)
- PPP1R15A (protein phosphatase 1 regulatory subunit 15A)
- PRDM4 (PR/SET domain 4)
- RAP1GAP (RAP1 GTPase activating protein)
- REEP6 (receptor accessory protein 6)
- SAR1B (secretion associated Ras related GTPase 1B)
- SECTM1 (secreted and transmembrane 1)
- SYNGR2 (synaptogyrin 2)
- TALDO1 (transaldolase 1)
- TGFBR2 (transforming growth factor beta receptor 2)
- VEGFC (vascular endothelial growth factor C)

Gene list: PMC8724844-bt-30-1-98-supple2.xlsx-Hallmark pathways-IRF1 IRF1
Study: PMC8724844
